Factor: lin-61 (Protein lin-61)
Organism: Caenorhabditis elegans
Source: GTRD 18.06
Method: at least one ChIP-seq meta-cluster of the factor in the promoter, -1000 to +100 bp from the transcription start site

Bound genes (1581):
21ur-10063, 21ur-10153, 21ur-10334, 21ur-1053, 21ur-10634, 21ur-10800, 21ur-10855, 21ur-10927, 21ur-10970, 21ur-11143, 21ur-11151, 21ur-11175, 21ur-1133, 21ur-11529, 21ur-11634, 21ur-11676, 21ur-11809, 21ur-11866, 21ur-11908, 21ur-12370, 21ur-12493, 21ur-12807, 21ur-12855, 21ur-12918, 21ur-13055,
21ur-13102, 21ur-13200, 21ur-13410, 21ur-13458, 21ur-13489, 21ur-13651, 21ur-138, 21ur-13837, 21ur-14053, 21ur-14078, 21ur-14318, 21ur-14334, 21ur-14338, 21ur-14504, 21ur-14559, 21ur-14609, 21ur-14659, 21ur-14704, 21ur-1471, 21ur-15095, 21ur-15434, 21ur-15588, 21ur-16, 21ur-1607, 21ur-1697,
21ur-173, 21ur-2039, 21ur-2072, 21ur-2095, 21ur-2243, 21ur-2264, 21ur-2360, 21ur-2555, 21ur-2674, 21ur-27, 21ur-271, 21ur-2764, 21ur-2771, 21ur-3044, 21ur-3175, 21ur-3203, 21ur-3398, 21ur-3646, 21ur-3826, 21ur-3937, 21ur-3972, 21ur-400, 21ur-4166, 21ur-4612, 21ur-4707,
21ur-483, 21ur-4851, 21ur-4901, 21ur-4914, 21ur-5017, 21ur-5506, 21ur-5517, 21ur-5975, 21ur-6204, 21ur-6369, 21ur-6372, 21ur-6432, 21ur-6528, 21ur-6535, 21ur-6651, 21ur-6742, 21ur-6831, 21ur-6888, 21ur-692, 21ur-7285, 21ur-7370, 21ur-7402, 21ur-769, 21ur-7757, 21ur-7773,
21ur-7809, 21ur-7887, 21ur-792, 21ur-7991, 21ur-8150, 21ur-8158, 21ur-8297, 21ur-842, 21ur-8660, 21ur-8789, 21ur-8833, 21ur-887, 21ur-8898, 21ur-9048, 21ur-9066, 21ur-9200, 21ur-9313, 21ur-9399, 21ur-9572, 21ur-963, 21ur-9650, 21ur-9674, 21ur-9816, 21ur-9915, aakg-1,
aars-2, acd-5, acs-13, acs-4, act-1, adpr-1, adss-1, AH10.2, aka-1, akap-1, akt-1, aldo-2, algn-10, algn-7, alkb-1, angl-1, anr-35, aqp-9, ari-1.4, atg-10, atg-9, atgl-1, atx-2, azin-1, B0019.2,
B0250.12, B0250.16, B0250.17, B0280.21, B0280.22, B0348.10, B0361.9, B0365.10, B0379.11, B0379.13, B0379.9, B0391.10, B0393.10, B0399.t10, B0399.t13, B0399.t14, B0399.t5, B0399.t7, B0399.t8, B0454.12, B0454.16, B0454.21, B0454.26, B0454.5, B0457.14,
B0457.17, B0491.t1, B0491.t2, B0524.5, B0524.7, B0524.8, B0546.4, bath-35, bath-36, bca-2, BE0003N10.5, BE0003N10.6, BE0003N10.t2, BE0003N10.t3, BE0003N10.t5, BE0003N10.t6, best-13, best-8, bop-1, bris-1, btb-14, bub-1, bub-3, C01G8.1, C03C10.7,
C05C10.5, C05C10.7, C05H8.3, C05H8.4, C06A1.4, C06A1.9, C07A12.19, C07A9.14, C08D8.3, C08D8.6, C08E8.12, C08E8.13, C08E8.14, C08E8.t3, C08F8.2, C09E7.4, C09E7.7, C10G11.12, C10G11.17, C10H11.11, C10H11.12, C13A10.4, C13A10.5, C14B4.2, C14B4.t1,
C14B9.15, C15C6.5, C16A11.2, C16A3.11, C16A3.15, C16B8.8, C16B8.t2, C16B8.t3, C16C10.13, C16C2.7, C16C8.24, C16D9.10, C16D9.11, C16D9.13, C17C3.2, C17C3.22, C17C3.23, C17D12.8, C17G10.14, C17H12.36, C18A3.12, C18A3.14, C18F10.7, C23H5.10, C23H5.8,
C24H11.13, C24H11.2, C24H12.13, C25F9.t1, C25F9.t2, C26F1.14, C26F1.3, C27F2.7, C30C11.14, C30F2.6, C32D5.11, C33B4.4, C34C12.11, C34C12.2, C34F11.18, C35B1.t1, C35E7.t1, C36A4.4, C36B1.11, C37A5.15, C37A5.t1, C39B5.5, C39E9.12, C39F7.5, C39F7.7,
C40C9.7, C41H7.10, C41H7.2, C43D7.14, C45G7.11, C45G7.12, C46C2.12, C46F11.4, C46G7.111, C46G7.5, C47A10.t4, C47E8.4, C47G2.4, C47G2.6, C49A1.16, C49G7.14, C50A2.t2, C51F7.3, C51F7.4, C52E4.14, C52E4.8, C53A5.18, C53C11.4, C54E10.10, C54E10.11,
C54E10.t5, C54E10.t6, C54E4.1, C54E4.10, C54E4.6, C54E4.7, C54E4.8, C55B7.11, car-1, cars-1, cbd-1, cbp-1, ccep-135, ccr-4, cct-7, cct-8, cdc-48.1, cdc-48.2, cdd-2, CE7X_3.2, ceh-39, cept-2, cert-1, cey-4, cgh-1,
chaf-2, chat-1, cisd-3.2, cki-2, clec-126, clec-169, clec-57, clec-87, cmd-1, cmtr-1, cnk-1, cnt-1, coa-5, cogc-2, cogc-3, col-106, col-111, col-157, col-52, col-63, cox-5B, cox-6B, cpf-2, cpg-2, cpg-23,
cpz-1, crt-1, csc-1, csr-1, ctnb-1, cts-1, cup-14, cyb-2.1, cyb-2.2, cyb-3, cye-1, cyn-7, czw-1, D1007.15, D1046.11, D1046.6, D1046.t1, D1086.3, dad-1, ddx-10, ddx-35, ddx-46, denn-4, dhc-1, dhcr-7,
dhs-8, dkc-1, dlc-1, dmd-3, dnc-6, dnj-11, dnj-12, dnj-13, dnj-15, dnj-20, dnj-28, dnj-29, dnj-5, dohh-1, dot-1.1, dpy-1, drap-1, duo-1, dut-1, dvc-1, dyf-19, dys-1, E02C12.12, eaf-1, ears-2,
eat-16, eat-17, eat-6, ech-2, ech-4, ecps-1, efl-1, egg-1, egg-4, egg-5, egl-30, egl-4, ego-2, egrh-2, eif-2A, eif-2Bgamma, elks-1, enol-1, enpl-1, ensa-1, enu-3.1, enu-3.2, enu-3.3, enu-3.4, eri-12,
ero-1, etr-1, exo-3, F01D5.1, F01D5.12, F01D5.14, F01D5.8, F02E11.7, F02E11.t1, F02H6.4, F07A11.10, F07A11.15, F07A11.9, F07C6.5, F07E5.5, F08A8.10, F08G2.10, F08G2.11, F08G2.4, F08H9.11, F10B5.2, F10D2.13, F10D2.15, F10E7.12, F10G8.12,
F11A10.9, F11A6.13, F11A6.5, F11A6.9, F12F6.18, F12F6.19, F13D12.11, F14B6.8, F14B6.t1, F14B6.t2, F15G9.8, F15G9.t1, F15G9.t2, F16A11.9, F16D3.8, F18A1.7, F18A11.10, F18A11.11, F18A11.8, F19B2.12, F20D12.12, F21F3.6, F22D6.14, F22E5.17, F23B12.10,
F23F1.5, F25D1.10, F25H2.12, F25H2.16, F26A3.4, F26F4.14, F26H9.5, F28F8.7, F28H6.4, F29F11.15, F29F11.21, F29G9.9, F30H5.4, F32B4.5, F32B5.9, F32D8.13, F32H2.10, F33A8.11, F33E11.3, F33H2.3, F35G12.7, F36D1.12, F36D1.16, F36D4.11, F36D4.5,
F36G9.13, F36H1.17, F36H12.14, F36H12.65, F36H12.66, F37F2.2, F37F2.4, F37H8.2, F38A1.17, F38A5.2, F38B7.13, F38E11.10, F38E11.9, F39G3.3, F39H2.3, F40F11.3, F40F11.5, F40F11.6, F40F9.14, F40F9.15, F41H10.3, F42A9.11, F42G2.10, F42G2.t1, F43A11.8,
F43C11.14, F43D2.9, F43G6.16, F43G6.3, F44B9.11, F44E5.10, F44E5.16, F44E5.4, F44E5.5, F44E5.6, F44E5.7, F44E5.8, F44E7.17, F44E7.4, F45H7.10, F45H7.11, F46F3.21, F47F6.12, F47G4.11, F47G4.13, F47G4.9, F48C1.12, F48F5.6, F52C12.6, F52E1.17,
F53A3.5, F53C11.5, F53F10.7, F53G2.10, F54A3.10, F54A3.5, F54A3.7, F54A3.9, F54C4.6, F54D10.5, F54D11.3, F54D12.15, F54D12.21, F54D12.9, F54D12.t1, F54D5.18, F54D5.22, F54D5.9, F54E12.2, F54F11.6, F54G2.2, F55A11.10, F55A11.11, F55A11.13, F55A3.6,
F56A8.3, F56A8.9, F56B3.13, F56B3.15, F56B3.4, F56B3.6, F56D12.t2, F56D12.t3, F56F11.1, F56F11.t1, F57A8.9, F57B10.17, F57B10.18, F57B9.1, F57G8.13, F57G8.t3, F58D5.t1, F58G1.11, F58G1.2, F59A1.15, F59A1.6, F59A1.t2, F59A2.5, F59A7.8, F59C6.15,
F59C6.18, F59C6.19, famp-1, far-7, fars-2, fat-1, fbxa-111, fbxa-76, fbxa-77, fbxa-90, fbxa-99, fbxb-100, fbxb-112, fbxc-23, fbxc-44, fbxl-2, fbxo-11.2, fcmt-1, fdgt-1, fil-1, fipp-1, fld-1, flp-27, frpr-14, fubl-2,
fut-4, gba-2, gcy-11, gcy-35, gei-1, gei-4, gex-4, gfat-1, glb-31, glh-2, glh-4, gln-3, gln-5, gln-6, gly-6, gmpr-1, gpa-1, gpd-1, gpd-2, gpr-1, gpr-2, grif-1, grsp-1, gsox-1, gsr-1,
gst-27, gstk-1, gsy-1, gtf-2H4, gtsf-1, gvd-1, H05C05.2, H06I04.10, H06I04.11, H06I04.12, H06I04.6, H09G03.3, H10D18.5, H10E21.1, H14E04.6, H14E04.8, H17B01.t1, H17B01.t2, H27M09.5, H27M09.6, H27M09.7, H28G03.9, H37A05.5, H40L08.4, H41C03.3,
hcp-1, hcp-3, hcp-4, hda-1, hil-4, his-24, his-37, his-42, his-59, his-60, his-72, hmg-6, hpa-2, hpo-9, hrde-1, hrg-10, hrpa-1, hrpr-1, hsf-2, hsp-1, hsp-110, hsp-3, hsp-4, hsp-60, hsp-90,
hxk-1, hxk-3, hyls-1, icp-1, idh-1, idpc-1, ifas-3, ift-43, ima-1, ima-2, imp-2, ins-33, ints-11, irld-50, irld-66, isw-1, itsn-1, ivph-3, jip-1, jtr-1, K01A2.12, K01A2.14, K01G5.10, K01G5.11, K02A11.9,
K02C4.7, K02D10.8, K03H4.3, K03H6.10, K03H6.9, K04G2.14, K04G7.1, K05C4.8, K05C4.9, K06B9.2, K07A1.13, K07A1.19, K07A1.t1, K07A9.6, K07C10.2, K07C10.6, K07C10.t1, K07E8.13, K07E8.7, K08B4.5, K08B5.8, K08D9.8, K08F11.6, K08F11.7, K08H10.13,
K08H10.14, K08H10.15, K09F6.11, K09F6.6, K09H9.1, K09H9.7, K10C3.4, K10C3.8, K10C8.4, K10H10.11, K10H10.14, K11D9.7, K11E4.10, K11E4.7, K11E4.9, K11E4.t6, K11H12.t1, K12H6.14, K12H6.15, kbp-5, kin-18, kin-29, kin-35, klf-1, klp-10,
klp-15, klp-16, klp-18, klp-7, lap-2, lbp-9, lea-1, lec-12, lem-4, lep-2, lido-13, lido-7, lido-8, lin-13, lin-15B, lin-36, lin-38, lin-42, lin-46, lin-5, lin-61, lin-65, lin-9, linc-1, linc-163,
linc-42, linc-81, linc-82, linc-93, LLC1.121, lmtr-5, lotr-1, ltd-1, M01E10.4, M01E5.t1, M01G5.10, M03D4.78, M04B2.10, M04B2.13, M04D5.4, M04F3.2, M106.8, M117.11, M117.12, M117.3, M163.19, M70.10, M70.12, M70.13, M70.6,
M70.8, M70.9, mac-1, madf-2, madf-6, madf-8, mai-1, mai-2, mans-1, maph-1.2, maph-1.3, mbk-2, mboa-6, mcm-2, mcm-3, mcm-4, mcm-5, mcm-6, mdh-1, mdt-15, mdt-26, mdt-9, mec-6, meg-3, meg-4,
mekk-3, mel-28, mel-32, mep-1, mex-1, mex-5, mig-14, mir-1831, mir-1832.2, mir-229, mir-35, mir-36, mir-37, mir-38, mir-39, mir-40, mir-41, mir-4932, mir-4938, mir-51, mir-5546, mir-5550, mir-58.1, mir-64, mir-65,
mir-66, mir-8189, mir-8193, mir-8195, mir-8196.1, mks-1, mob-2, mod-5, mppa-1, mrg-1, mrpl-37, mrps-23, mrps-28, msp-52, mtig-1, mtx-1, mzt-1, nape-2, nasp-2, ndk-1, ndnf-1, ndua-13, ndua-2, ndub-8, nduc-2,
nduf-2.2, ndx-1, nep-17, nep-18, nft-1, nfx-1, ngp-1, nhl-2, nhr-114, nhr-191, nhr-193, nhr-277, nhr-48, nhr-80, nlp-25, nmat-2, noca-1, nol-53, nono-1, nop-1, npp-18, npp-20, npp-25, npp-3, npp-6,
npp-8, npp-9, nrd-1, nspf-1, nspg-8, nssp-12, nssp-71, nssp-72, nsun-5, ntl-11, nuaf-5, oac-1, oaz-1, oef-1, ostb-1, oxy-4, pab-1, par-1, par-2, par-3, par-4, par-5, parn-1, pbs-3, pck-1,
pck-2, pcn-1, pde-6, pdi-2, pdi-3, pgk-1, phf-31, phkb-1, piit-1, pisy-1, plk-1, plrg-1, pola-1, pole-3, polk-1, popl-4, ppm-1.A, pqn-21, pqn-42, pqn-80, pqn-87, pqn-94, prcc-1, prde-1, prdh-1,
prdx-2, prp-40, prx-1, pstk-1, ptc-1, ptpn-22, ptr-22, puf-5, pyk-1, qars-1, R05C11.4, R05H5.3, R06B10.8, R06F6.8, R08C7.17, R08C7.19, R10E11.10, R10E11.9, R10F2.4, R10F2.7, R11A5.6, R12B2.7, R12E2.18, R148.5, R186.3,
R186.8, rab-1, rab-5, rad-51, ral-1, ran-1, rbm-3.1, rde-11, rec-8, rgr-1, rib-2, rif-1.1, ril-1, rilp-1, rmd-1, rme-2, rmh-2, rml-1, rnp-2, rnr-2, rotr-1, rpa-1, rpa-2, rpb-6, rpl-10L,
rpl-14, rpl-3, rpl-30, rpl-32, rpl-35, rpl-37A, rpl-39, rpl-7A, rpn-3, rpn-6.1, rpr-1, rps-28, rrf-2, rsa-1, ruvb-1, saeg-1, saps-1, sas-5, sbp-1, scc-2, scpl-1, sec-31, sec-61.G, ser-4, ser-5,
set-21, sft-1, sgo-1, skpt-1, slc-17.6, slc-36.2, slcr-46.2, sls-2.1, sls-2.16, sls-2.18, sls-2.19, sls-2.2, sls-2.4, sls-2.5, sls-2.7, sls-2.8, sls-2.9, sma-4, smc-4, smc-5, smi-1, smk-1, smn-1, smr-1, smrd-1,
sms-3, sms-5, smy-10, smy-3, smy-9, snb-1, snr-1, snr-4, snt-5, snx-13, snx-6, soem-1, spat-2, spcs-2, spd-2, spd-5, spds-1, spe-39, spex-2, spig-18, spn-4, spsb-2, spt-4, sptl-1, sre-40,
sre-44, srh-128, srh-170, srpr-1.2, srpr-2.1, srpr-2.2, sru-41, srx-11, srx-89, srz-97, sti-1, str-93, suds-3, sup-37, sup-39, sup-6, sup-9, supr-1, swsn-3, swt-4, syf-2, syp-3, syp-4, T01C3.3, T01H3.7,
T02E1.2, T02E1.9, T04C12.16, T04C12.25, T04C9.2, T04D3.5, T04D3.t4, T05C7.3, T06A4.3, T06D8.11, T06D8.17, T06E6.1, T07A9.12, T07C4.3, T07D4.7, T08B6.64, T08D2.11, T08G5.11, T09A12.6, T10B5.13, T10B5.4, T10F2.5, T11F9.13, T13B5.11, T19A5.11,
T19A5.8, T19C4.11, T19C4.12, T19C4.16, T19C4.t1, T19E7.26, T19H12.2, T20G5.9, T21B10.3, T21F2.3, T21H3.1, T22A3.11, T22A3.12, T22A3.13, T22C1.1, T23E1.5, T24A11.5, T24D8.10, T25D3.5, T25D3.8, T26A5.10, T26A8.6, T26C11.10, T26C12.1, T26E3.14,
T26E3.16, T26H2.15, T27A1.8, T27A1.9, T27E9.2, T28B11.21, T28B11.3, T28B11.6, T28D6.14, T28D9.1, T28D9.11, T28D9.13, taf-10, tag-340, tasp-1, tba-1, tba-2, tba-7, tbb-1, tbc-14, tdpo-1, tdrd-3, tebp-2, test-1, thoc-3,
tim-1, tlk-1, toe-2, tofu-1, top-2, tpi-1, tre-1, tsr-1, ttll-4, ttm-5, ttr-24, ttr-25, uad-2, uaf-1, uaf-2, uba-1, ubc-6, ubc-7, ubc-9, ubq-1, ubql-1, ubr-5, uda-1, ugt-12, ugt-40,
ulp-3, unc-103, unc-85, uncp-18, usp-39, usp-4, vab-19, vamp-8, VF15C11L.1, VF15C11L.2, vgln-1, vha-13, vha-19, vha-9, vps-13D, vps-50, VW02B12L.2, VW02B12L.t1, W02A11.t1, W02H5.8, W03B1.17, W03B1.5, W03C9.5, W03C9.8, W03C9.9,
W03D8.13, W03D8.3, W03G11.t1, W04D2.14, W04D2.7, W04G5.11, W04G5.16, W04G5.8, W05B2.8, W05F2.3, W05F2.6, W05H5.10, W06B4.1, W06D4.3, W06H8.13, W07G1.9, W07G4.11, W09C5.13, W09C5.14, W09C5.15, W09D10.4, W09D10.5, W09G10.8, W09G3.12, W09G3.13,
W09G3.14, W10D9.3, W10G11.23, wago-4, WBGene00019201, WBGene00021577, WBGene00021705, wee-1.3, wht-2, wht-7, wwp-1, xbx-4, xrn-2, Y104H12D.9, Y105C5A.25, Y105C5B.15, Y105C5B.19, Y105E8B.15, Y105E8B.6, Y106G6E.7, Y110A2AL.17, Y113G7A.21, Y113G7A.t1, Y116A8C.30, Y116A8C.9,
Y116F11A.3, Y116F11B.11, Y116F11B.13, Y119C1B.10, Y119D3B.14, Y119D3B.23, Y119D3B.24, Y119D3B.25, Y119D3B.t1, Y17D7C.2, Y17G7B.12, Y17G7B.8, Y18D10A.29, Y18D10A.3, Y18D10A.4, Y22D7AL.10, Y22D7AL.17, Y22D7AL.18, Y22D7AL.6, Y22D7AL.t4, Y22D7AL.t5, Y22D7AL.t6, Y22D7AR.19, Y22D7AR.3, Y23H5B.10,
Y23H5B.7, Y24D9A.10, Y24D9A.9, Y32B12B.2, Y32G9B.1, Y37B11A.8, Y37D8A.28, Y37E11AL.13, Y37E3.20, Y37E3.29, Y37F4.10, Y37F4.12, Y37F4.7, Y37F4.t2, Y37H9A.2, Y38A10A.10, Y38A10A.8, Y38H8A.11, Y39A3CL.4, Y39A3CL.9, Y39B6A.18, Y39B6A.27, Y39B6A.29, Y39B6A.34, Y39B6A.5,
Y39B6A.69, Y39B6A.82, Y39B6A.83, Y39B6A.t10, Y39B6A.t8, Y39E4B.13, Y39G10AR.24, Y39G10AR.26, Y39G10AR.9, Y39G8C.10, Y39G8C.11, Y39G8C.13, Y40A1A.2, Y41C4A.29, Y41C4A.31, Y41D4B.14, Y41D4B.4, Y41E3.458, Y41E3.460, Y43F8B.1, Y43F8B.20, Y43F8C.18, Y43F8C.22, Y43F8C.26, Y43F8C.27,
Y43F8C.5, Y43F8C.9, Y43F8C.t3, Y43F8C.t4, Y43F8C.t8, Y45F10A.7, Y46G5A.18, Y46G5A.40, Y47D3A.1, Y47D3A.35, Y47D3A.5, Y47H9A.2, Y47H9A.4, Y48E1B.3, Y48E1C.1, Y48G1BM.6, Y48G1C.8, Y48G8AL.19, Y48G9A.17, Y48G9A.18, Y48G9A.7, Y48G9A.9, Y49E10.36, Y49E10.7, Y49F6B.14,
Y49F6B.16, Y49F6B.17, Y49F6C.6, Y50D4A.6, Y50D4C.6, Y50D7A.15, Y50D7A.17, Y51A2B.14, Y51A2B.2, Y51A2B.8, Y51A2B.t2, Y51A2D.13, Y51A2D.38, Y51H4A.23, Y51H7C.18, Y51H7C.19, Y51H7C.25, Y51H7C.26, Y51H7C.39, Y51H7C.40, Y51H7C.9, Y53C10A.20, Y53C12A.8, Y53F4B.11, Y53F4B.44,
Y53F4B.47, Y53F4B.48, Y53F4B.55, Y53F4B.9, Y53G8AL.3, Y53G8B.1, Y53G8B.3, Y53G8B.t3, Y53G8B.t7, Y53G8B.t9, Y53H1C.10, Y53H1C.11, Y53H1C.3, Y53H1C.4, Y53H1C.5, Y53H1C.6, Y53H1C.7, Y54B9A.1, Y54E5A.2, Y54F10AR.2, Y54F10BM.9, Y54G11A.3, Y54G2A.20, Y54G2A.21, Y54G2A.28,
Y54G2A.50, Y54G2A.57, Y54G2A.69, Y54G2A.t2, Y54G9A.15, Y54G9A.5, Y54G9A.7, Y54G9A.8, Y54H5A.5, Y55B1AR.2, Y55D5A.4, Y55D5A.8, Y55F3AM.5, Y55F3AM.9, Y55F3AR.2, Y55F3BL.6, Y55F3BR.1, Y55F3BR.11, Y55F3BR.13, Y55F3BR.14, Y55F3BR.17, Y55F3BR.9, Y57A10A.31, Y57A10A.38, Y57G11C.35,
Y57G11C.43, Y59A8B.24, Y59A8B.t1, Y59A8B.t4, Y59A8B.t5, Y59C2A.3, Y59C2A.4, Y62E10A.20, Y62F5A.14, Y62F5A.15, Y62F5A.16, Y65B4BL.3, Y65B4BR.10, Y66D12A.21, Y66D12A.3, Y67A10A.14, Y67D2.10, Y67D2.t1, Y67D2.t3, Y67D8A.6, Y67D8A.7, Y69A2AR.19, Y69A2AR.42, Y69A2AR.43, Y69H2.20,
Y69H2.28, Y6D1A.1, Y71A12C.3, Y71D11A.7, Y71F9AL.24, Y71F9AM.7, Y71G12B.30, Y71H2AM.12, Y71H2AM.20, Y71H2AM.t1, Y73B3A.1, Y73B3A.18, Y73B3A.20, Y73B3A.23, Y73B3A.24, Y73B3A.26, Y73B3A.27, Y73B3A.28, Y73B3A.29, Y73B3A.3, Y73B3A.30, Y73B3A.t1, Y73B6A.14, Y73F8A.1162, Y73F8A.1173,
Y73F8A.15, Y74C9A.6, Y75B12B.11, Y75B12B.12, Y75B12B.16, Y75B12B.3, Y75B8A.23, Y75B8A.49, Y76A2B.t1, Y77E11A.12, Y77E11A.16, Y77E11A.7, Y7A5A.15, Y80D3A.11, Y80D3A.15, Y82E9BR.14, Y82E9BR.2, Y82E9BR.26, Y82E9BR.28, Y82E9BR.t1, Y92C3A.5, Y92C3A.7, Y92C3A.t2, Y92C3A.t3, Y94H6A.12,
Y94H6A.15, Y95B8A.6, Y97E10AR.6, ZC239.4, ZC262.7, ZC434.10, ZC518.6, zen-4, zhp-2, zhp-4, zim-1, zip-1, ZK1053.2, ZK1307.1, ZK1320.9, ZK228.t1, ZK265.11, ZK355.2, ZK470.2, ZK484.11, ZK546.3, ZK673.2, ZK675.7, ZK792.10, ZK897.2,
ZK970.10, ZK973.1, ZK973.11, ZK994.7, ZK994.t2, zyg-11
